primary miRNA processing
Macaca mulatta, Gene Ontology annotations

A process involved in the conversion of a primary microRNA transcript into a pre-microRNA molecule.

Identifier: GO:0031053
Synonyms: pri-miRNA processing; primary microRNA processing; primary miRNA modification
Parent terms: is a miRNA processing
Aspect: biological process
Evidence codes: IBA biological aspect of ancestor; IEA electronic annotation

Genes annotated directly (4):
- DGCR8 (DGCR8 microprocessor complex subunit): involved in, IEA; IBA
- SRRT (serrate, RNA effector molecule): involved in, IEA; IBA
- DROSHA (drosha ribonuclease III): involved in, IEA; IBA
- PUS10 (pseudouridine synthase 10): involved in, IBA; IEA

Genes annotated directly: involved in, IEA (4):
SRSF3, METTL3, HNRNPA2B1, DDX5
